Organism: Homo sapiens
Source: Enrichr library Rare Diseases AutoRIF ARCHS4 Predictions
Set type: genes associated with a disease
Resource: https://amp.pharm.mssm.edu/geneshot/

Genes (200):
AC005477.1, ADGRL3, AFDN, AFF4, AKAP11, AKAP9, AKT3, ALMS1, ANK2, ANKRD36, APBB2, ARHGAP21, ARHGAP5, ARHGEF12, ARMC1, ATP2B4, ATRX, BLTP1, BMPR2, C3orf70, CACNA2D1, CALU, CAMSAP2, CC2D2A, CCDC80,
CCDC82, CCDC88A, CCDC90B, CDC42BPA, CDH11, CEP126, CEP170, CEP97, CFAP69, CHD9, CHL1, CLMP, CLOCK, CNN3, COL12A1, CPLANE1, CSNK1A1, CSRNP3, CUL5, DDR2, DENND2B, DLC1, DNAH10, DNAH11, DNAH6,
DNAH7, DNAJC10, DOCK1, DOCK7, DPYSL2, DSEL, DST, DYNC1H1, EFHC1, EHBP1, ENAH, EPS8, ERC1, ETV1, EXOC6B, FAM171B, FAT3, FAT4, FBN1, FER, FKBP9, FMN2, FRK, FSIP2, FSTL1,
FUT9, GLIS3, GPR161, GPRASP2, HYDIN, IFT81, IGDCC4, IL20RA, INTU, ITGAV, KALRN, KATNAL1, KIDINS220, KIF1B, KIF21A, KMT2C, LAMA4, LAMC1, LPAR1, LRP6, LSAMP, MACF1, MAGI2, MAP2, MAP4K5,
MARCKS, MBD5, MIPOL1, MMP16, MPDZ, MYLK, NAV2, NBEA, NCKAP1, NF1, NSF, ODF2L, OR7E28P, PARVA, PCDH7, PCM1, PCNX4, PFN2, PJA2, PPFIA2, PRRX1, PSD3, PTPN13, PTPRD, PTPRG,
PTPRZ1, QKI, RAB22A, RABGAP1, RAI14, RALGAPA1, RASAL2, RASSF8, REV3L, RFTN2, RFX3, RGS20, RNF180, RP11-724O16.1, RPAP2, RSF1, RUFY3, SACS, SBF2, SECISBP2L, SEMA5A, SEMA6D, SEPTIN11, SGCB, SGCE,
SHC3, SLC1A3, SLC5A3, SLC60A1, SNX13, SPAG9, SPATA6, STK33, SYNE1, SYNE2, TANC2, TAOK1, TCF4, TCTN1, TEAD1, TEX9, TIGD1, TJP1, TMEM106B, TMEM132B, TMEM232, TMEM47, TMOD2, TNKS, TOGARAM1,
TRIM2, TRIO, TTC3, TTLL7, TUB, UACA, UGGT2, USP33, VGLL3, VPS45, WDFY3, WDR19, ZBTB20, ZDBF2, ZFYVE9, ZHX3, ZMAT3, ZNF280D, ZNF284, ZNF37A, ZNF460, ZNF510, ZNF532, ZNF621, ZNF704

Gene list: Short rib-polydactyly syndrome type 4
